Polo-like kinase signaling events in the cell cycle
Rattus norvegicus, NCI-Nature Pathway Interaction Database, Enrichment Map gene sets

Note: members projected from human orthologs

Genes (4):
- Plk1 (polo-like kinase 1)
- Plk2 (polo-like kinase 2)
- Plk3 (polo-like kinase 3)
- Plk4 (polo-like kinase 4)
